Organism: Candida albicans SC5314
Source: Gene Ontology annotations
Aspect: biological process
Evidence codes: IBA biological aspect of ancestor; IGI genetic interaction; IMP mutant phenotype

Genes annotated directly (5):
- UPC2 (Upc2p): acts upstream of or within, IMP PMID:15855491
- SLP2 (Slp2p): acts upstream of or within, IGI with CGD:CAL0000186897 PMID:39641539
- ARE2 (sterol acyltransferase): involved in, IBA
- SMF12 (divalent metal ion transporter): acts upstream of or within, IMP PMID:38380913
- SLP3: acts upstream of or within, IGI with CGD:CAL0000178434 PMID:39641539

Further genes annotated to more specific terms (26):
- ERG9 (bifunctional farnesyl-diphosphate farnesyltransferase/squalene synthase)
- ERG4 (delta(24(24(1)))-sterol reductase)
- ERG3 (C-5 sterol desaturase)
- ERG27 (3-keto-steroid reductase)
- ERG25 (methylsterol monooxygenase)
- DAP1 (Dap1p)
- ERG11 (sterol 14-demethylase)
- HOS1 (histone deacetylase)
- ERG6 (sterol 24-C-methyltransferase)
- HMG1 (hydroxymethylglutaryl-CoA reductase (NADPH))
- ERG12 (mevalonate kinase)
- ERG24 (delta(14)-sterol reductase)
- CAALFM_CR09110CA (cytochrome-b5 reductase)
- ERG13 (hydroxymethylglutaryl-CoA synthase)
- ERG26 (sterol-4-alpha-carboxylate 3-dehydrogenase (decarboxylating))
- ERG251 (Erg251p)
- ERG7 (lanosterol synthase)
- ERG5 (C-22 sterol desaturase)
- ERG1 (squalene monooxygenase)
- ERG20 (bifunctional (2E,6E)-farnesyl diphosphate synthase/dimethylallyltranstransferase)
- CYB5 (Cyb5p)
- MCR1 (cytochrome-b5 reductase)
- ADR1 (DNA-binding transcription factor)
- ERG10 (acetyl-CoA C-acetyltransferase)
- ERG2 (C-8 sterol isomerase)
- ERG8 (phosphomevalonate kinase)

GO term: ergosterol metabolic process
The chemical reactions and pathways involving ergosterol, (22E)-ergosta-5,7,22-trien-3-beta-ol, a sterol found in ergot, yeast and moulds. It is the most important of the D provitamins and is converted to vitamin D2 on irradiation with UV light.
Identifier: GO:0008204
Synonyms: ergosterol metabolism
Parent terms: is a sterol metabolic process; is a secondary alcohol metabolic process
Child terms with annotated genes: ergosterol biosynthetic process (26)
